# tyrosine phosphorylation of STAT protein

Organism: Homo sapiens
Source: miEAA, miRPathDB GO Biological process mature

microRNAs (7):
- hsa-miR-125a-5p
- hsa-miR-125b-5p
- hsa-miR-203a-3p
- hsa-miR-223-3p
- hsa-miR-29b-1-5p
- hsa-miR-451a
- hsa-miR-503-3p
